ZNF428 (zinc finger protein 428)
Homo sapiens, ChEA3 tissue library, all tissues

Content: genes co-expressed with the factor in samples of this tissue

Co-expressed genes (300):
GAP43, STMN2, CELF5, MAP6, TMSB10, DDAH2, GPC2, CTXN1, MEX3A, TPSG1, BASP1, NICOL1, NDN, NCAM1, KIF5C, DPYSL4, CNIH2, RPL37A, GPM6A, COX7A2, SBK1, MAPT, TUBA1A, ATCAY, STMN4,
INA, MARCKSL1, NACAD, BRSK2, TUBB2B, ELAVL3, CELF4, UBE2QL1, COX7C, RPS29, CCDC184, DPYSL5, GDAP1L1, DTX3, NSG2, NSG1, ATOX1, H3-3A, ZSCAN18, RPS15AP38, ZFHX2, STMN3, CACNG7, ELOB, UCHL1,
GNG3, SAMD14, APC2, PAFAH1B3, TUBB2A, RUFY3, SEZ6L2, ELAVL4, MAP1B, FAM171A2, BEX2, LHX2, BEX4, CADM4, TTC9B, GNAZ, NKAIN4, ZNF48, CRMP1, LINGO1, CAMTA1, DYNLT2B, PCGF2, GTF2IP1, AL354828.2,
ATP5F1E, SEPTIN3, KIF3A, BEX3, UBL5, ZCCHC12, C1orf122, RPL36, NGRN, MAGEF1, DPYSL3, MAGED4B, SLIT1, MYL6B, GDI1, SSBP3, PHF21B, RPL17P25, TAGLN3, MAP2, CTNND2, CALY, CLIP3, PBX1, CENPV,
CTNNA2, PCDHA13, TCEAL5, MZT2B, SLC22A17, JPT1, PCSK1N, PET100, RP5-878I13.1, FXYD6, RTL8C, BEX1, MEIS3, ZNF618, ANKRD13B, ELFN1, RTF1, KLC1, RPL38, CAMK2N2, TXNL4A, MATCAP1, APBA2, DRC5, ATP5MJ,
TMEM35A, SV2A, SYT5, RGMA, RPS19, CELF3, PAK3, NAT14, DPF1, CCNI, RPL17P37, DCTN3, ECI1, ATP5MC2, JPH4, CNTFR, CUTA, NRXN2, RND2, CHRNA4, REEP2, NSUN5P2, GCC1, SRGAP3, SOX12,
TCEAL2, ATAT1, MAPK8IP1, TTC3, RPAIN, NDUFA2, SRCIN1, B4GAT1, COX6B1, CAMK2N1, RPS15, GAL3ST4, SMARCD3, SVBP, PPDPF, TCEAL4, APLP1, UNCX, ZFTA, ARHGAP33, LSAMP, NOVA1, IGLON5, NMNAT2, MYT1,
MAST1, DLGAP4, C2CD4C, RPL35A, BEND5, DRAXIN, TRAPPC5, GDF1, RPL36A, PGM2L1, AC017080.1, FIMP1, LEMD1, RTN1, SYT11, RP11-382A20.3, RPL34, POU3F3, AC007365.4, CACNB3, DISP2, BMERB1, TAFA5, NDUFB11, XKR4,
DALRD3, PTPN5, FUZ, FAM171A1, SOX2, NLGN2, ANAPC11, DUSP8, DENND6B, NTM, KHDRBS3, PIANP, GNAO1, APBB1, COXFA4, RP11-325O24.5, RAB11B, RAB3A, MSRB2, PALM, MSANTD3-TMEFF1, TMSB15A, PODXL2, ARVCF, SCN3B,
TCAF1, ARL3, MIDN, PRR36, RP11-107F6.4, FSD1, EPHB2, RNF187, RPS28, DCLK2, FAM229B, CERS1, ARMCX7P, CTD-2218G20.1, HSD11B1L, RPL9, ZC2HC1A, PSD2, DNER, PLPPR3, VSTM2L, ZNF358, ELAVL2, SMARCA4, ST8SIA2,
CASTOR3P, FAAP20, PTOV1, RP11-83J16.3, NYAP1, RP11-3D23.1, ASIC1, CHRNE, PIN1, GNG4, ING4, METRN, DYNC1I2, HCN3, NHLH1, PAK5, ULK2, EPB41L1, POU2F2, MCRIP1, TMA7, KCNQ2, HES4, INAFM1, FZD3,
RPL6, EFS, SYT13, TSR3, LMO4, LRP3, RPL37, ANO8, RRN3P3, SHC2, HERC2P5, LENG9, RPL13A, UQCR10, BEGAIN, SAT2, CCDC112, PCDH8, PNMA8A, TUBAP2, KIF3C, RPL3P4, ABHD14A, CCDC106, ROMO1
